Organism: Homo sapiens
Source: ChEA3 tissue library, other lower GI
Content: genes co-expressed with the factor in samples of this tissue

Co-expressed genes (300):
DNAJB14, ALG10B, CBR4, ZNF441, TAS2R20, RBAK, SMC6, ZNF107, TRIM23, TRNT1, RNF138, ZNF780B, CEP85L, ZNF33A, TIGD7, ZFYVE16, G2E3, BCLAF1, CHIC1, ZBTB41, PTAR1, MAP3K2, UBA6, RPE, CARF,
RBM26, ZNF654, ZBTB44, ZNF17, SNX14, KANSL1L, MYSM1, CHML, TAS2R14, KLHL28, ZNF736, MFAP3, HNRNPU, RFX3, EFCAB7, DCUN1D1, ZDHHC17, NUFIP2, CTDSPL2, FGFR1OP2, APPL1, DDX6, ERI1, ZNF181, PDE6C,
GABPA, ZNF92, MIER1, ZNF354C, RCHY1, MTX3, ZNF84, STAM2, SIRT1, MBTD1, POLI, ZNF680, ZNF443, INTS2, TMEM106B, CLK4, SCAF11, ZMYM1, ZBTB26, CASD1, AC007000.10, SLC25A36, PFN1P2, HAUS6, ZBTB33,
GNPDA2, ZNF770, LTN1, AACSP1, SOCS4, TAF1A, ORC2, FMR1, PAN3, MARCHF7, USP45, FAM76B, ZNF24, LARP4, SMARCAD1, MANEA, FBXO11, N4BP2L2, RBM12B, TLCD4-RWDD3, SFPQ, TRAPPC13, ELMOD2, DHX36, TMEM167A,
YOD1, TASOR, ZNF117, AEBP2, CCNJ, DPY19L2P1, PGGT1B, PCMTD1, TRIM33, MINDY3, FPGT, RMP64, RANBP6, TUBE1, TIA1, SLC25A40, CARNMT1, POT1, GTF2A1, PTPN4, ZBTB1, LRRC40, ZNF510, ZBED8, CHORDC1,
SRSF10, ZNF326, ZNF37BP, ZBTB11, AKAP11, PAXBP1, YTHDC2, KRABD5, TRMT13, ALG6, CDH12P2, RPRD1A, CEPT1, SYNCRIP, IPO11, CPSF6, FBXO3, ZNF493, GTF2H2C_2, TTC14, WDR35, WDR36, BIRC2, SUV39H2, ZNF41,
DCAF17, TMEM168, PHF6, ZNF254, CUL5, ZBED5, FAR1, ZNF12, RCOR3, ETAA1, ZNF624, IFT80, USP37, ZNF655, TRUB1, ZDHHC21, CRYZP1, THOC1, ZBTB6, BRWD3, AGL, PTBP2, PUS7L, NPIPB9, MFN1,
GPR180, MIS12, LNPEP, ANGEL2, TVP23B, EFCAB13, GXYLT1, ASB4, RASA2, RP3-382I10.7, PURB, HECTD2, ZMYM2, DCUN1D4, RP11-192M23.1, UBE3A, TLK1, RP11-526D8.11, LRRC70, ATRX, OXR1, RP11-474D14.2, CAPN7, NHLRC2, CCNC,
EPM2AIP1, AC008914.1, ZNF182, G3BP1, RUFY2, ATF2, BNIP3P26, GPBP1, NEDD1, NUP54, SLC35A5, TRAPPC6B, TENT2, UBA5, RC3H1, ATG4C, CTD-2623N2.3, ZNF180, BAG4, ZNF248, FAM13B, ZNF420, WDR5B, ZNF572, LYSMD3,
ZMYM5, ZRANB2, SNX16, MSL2, XPO1, UHMK1, ABCA11P, PHC3, FSD1L, RBM45, DPY19L4, TMEM123, CLHC1, SPIN3, MON2, ZNF709, SMARCA5, ERGIC2, AGPS, RAB11FIP2, WRN, GEN1, IQCB1, CHD1, C2orf69,
PDIK1L, CLOCK, CREB1, LEMD3, ZNF195, IGIP, SMAD4, DZIP3, KATNAL1, TOP2B, ZFP28, VPS54, BRAF, PRPF40A, VNN3P, ZNF28, RASA1, KRR1P1, SPCS3, ETNK1, ITCH, OSBPL8, SLC30A7, FEZ2, INSL4,
HYCC2, BMI1, ZNF699, SNX13, GGNBP1, APLF, RP11-219A15.1, MRE11, ADAM22, PIAS2, NFYB, WDR89, STAG2, DDX17, MATR3, CTC-493P15.2, RBM27, PIGN, NAA16, ZNF614, PPWD1, PCDHB12, HCFC2, CGGBP1, RP11-488L18.4

Transcription factor: ZNF721 (zinc finger protein 721)
